# PMC6997584-mmc1.docx-2-Table S3 Differentially Regulated Genes In Four Fibrosis Stages F1 F2 F3 And F4 Genes Up Or Down Regulated In Only One Group Are Listed In The Table 1

Organism: Homo sapiens
Source: Enrichr library Rummagene signatures
Set type: gene sets mined from supplementary tables of open-access papers
Resource: https://rummagene.com/

Labelled up (80):
- ANKRD17 (ankyrin repeat domain 17)
- C7 (complement C7)
- CCDC88C (coiled-coil and HOOK domain protein 88C)
- CD300LB (CD300 molecule like family member b)
- CD8B (CD8 subunit beta)
- CD8B2 (CD8B family member 2)
- CLGN (calmegin)
- CSF1R (colony stimulating factor 1 receptor)
- CTSD (cathepsin D)
- DEGS2 (delta 4-desaturase, sphingolipid 2)
- DGAT1 (diacylglycerol O-acyltransferase 1)
- EDA (ectodysplasin A)
- ENO3 (enolase 3)
- FGD4 (FYVE, RhoGEF and PH domain containing 4)
- FOXD4 (forkhead box D4)
- FOXD4L1 (forkhead box D4 like 1)
- FOXD4L3 (forkhead box D4 like 3)
- FOXD4L4 (forkhead box D4 like 4)
- FOXD4L5 (forkhead box D4 like 5)
- FOXD4L6 (forkhead box D4 like 6)
- GAST (gastrin)
- GON4L (gon-4 like)
- GPX6 (glutathione peroxidase 6)
- GSTO2 (glutathione S-transferase omega 2)
- GZMM (granzyme M)
- HOXA7 (homeobox A7)
- HP (haptoglobin)
- HPR (haptoglobin-related protein)
- HPS1 (HPS1 biogenesis of lysosomal organelles complex 3 subunit 1)
- IL13RA2 (interleukin 13 receptor subunit alpha 2)
- JAML (junction adhesion molecule like)
- KAT7 (lysine acetyltransferase 7)
- KPNB1 (karyopherin subunit beta 1)
- LDHAL6A (lactate dehydrogenase A like 6A)
- LDHAL6B (lactate dehydrogenase A like 6B)
- LEPROT (leptin receptor overlapping transcript)
- LRRC52 (leucine rich repeat containing 52)
- LYG2 (lysozyme g2)
- MARVELD3 (MARVEL domain containing 3)
- MEF2A (myocyte enhancer factor 2A)
- MRPS25 (mitochondrial ribosomal protein S25)
- MSTO1 (misato mitochondrial distribution and morphology regulator 1)
- MUC2 (mucin 2, oligomeric mucus/gel-forming)
- MYO5A (myosin VA)
- NUTM2A (NUT family member 2A)
- NUTM2B (NUT family member 2B)
- NUTM2D (NUT family member 2D)
- NUTM2E (NUT family member 2E)
- NUTM2F (NUT family member 2F)
- NUTM2G (NUT family member 2G)
- OR2D3 (olfactory receptor family 2 subfamily D member 3)
- PKNOX2 (PBX/knotted 1 homeobox 2)
- PLEKHA7 (pleckstrin homology domain containing A7)
- PPM1H (protein phosphatase, Mg2+/Mn2+ dependent 1H)
- PRKCB (protein kinase C beta)
- PRMT2 (protein arginine methyltransferase 2)
- RACK1 (receptor for activated C kinase 1)
- RAD51C (RAD51 paralog C)
- RASSF1 (Ras association domain family member 1)
- RCAN3 (regulator of calcineurin 3)
- RPGR (retinitis pigmentosa GTPase regulator)
- S100A13 (S100 calcium binding protein A13)
- S1PR5 (sphingosine-1-phosphate receptor 5)
- SAT2 (spermidine/spermine N1-acetyltransferase family member 2)
- SCN7A (sodium voltage-gated channel alpha subunit 7)
- SERPINB6 (serpin family B member 6)
- SLC4A5 (solute carrier family 4 member 5)
- SNRPB2 (small nuclear ribonucleoprotein polypeptide B2)
- SOCS2 (suppressor of cytokine signaling 2)
- SP2 (Sp2 transcription factor)
- SPATA6 (spermatogenesis associated 6)
- TNPO3 (transportin 3)
- UNC5D (unc-5 netrin receptor D)
- USP33 (ubiquitin specific peptidase 33)
- VHL (von Hippel-Lindau tumor suppressor)
- VPS11 (VPS11 core subunit of CORVET and HOPS complexes)
- WRN (WRN RecQ like helicase)
- YY1AP1 (YY1 associated protein 1)
- ZBTB6 (zinc finger and BTB domain containing 6)
- ZNF692 (zinc finger protein 692)

Study: PMC6997584
